Gene set: TG(18:4(6Z,9Z,12Z,15Z)/o-18:0/22:6(4Z,7Z,10Z,13Z,16Z,19Z))
Species: Homo sapiens
Database: Harmonizome dataset HMDB Metabolites of Enzymes
Link: http://www.hmdb.ca/metabolites/HMDB55535
Set type: metabolite
Association: protein-metabolite associations by manual literature curation
Measurement: association by literature curation

Genes (34):
LIPE, MOGAT1, APOB, APOA4, PLB1, CPT1A, CEL, LIPF, MTTP, CES1, PNPLA3, PNLIPRP1, DGAT1, CPT2, LIPG, APOC3, PNLIPRP2, P4HB, PNPLA4, CPT1B, APOE, CETP, MGLL, MOGAT2, MOGAT3,
SLC27A1, LIPC, LPL, DGAT2, LIPA, APOA1, CD36, APOA5, PNLIP
